Organism: Macaca mulatta
Source: Gene Ontology annotations
Aspect: cellular component
Evidence codes: IEA electronic annotation

Genes annotated directly (1):
- JCHAIN (joining chain of multimeric IgA and IgM): part of, IEA

Further genes annotated to more specific terms (1):
- H9H2V9

GO term: dimeric IgA immunoglobulin complex
A protein complex composed of two monomeric IgA immunoglobulin complexes linked through both direct disulfide bonds and through a disulfide binded monomer of J chain acting as a bridge. Each IgA monomer consists of two identical immunoglobulin heavy chains of an IgA isotype and two identical immunoglobulin light chains, held together by disulfide bonds. Dimeric IgA is sometimes complexed additionally with secretory component, and present in the extracellular space, in mucosal areas or other tissues, or circulating in the blood or lymph.
Identifier: GO:0071750
Synonyms: dimeric IgA antibody
Parent terms: is a polymeric IgA immunoglobulin complex
Child terms with annotated genes: secretory dimeric IgA immunoglobulin complex (2)
